# acetylcholine catabolic process

Organism: Canis lupus familiaris
Source: Gene Ontology annotations
Aspect: biological process
Evidence codes: IBA biological aspect of ancestor; IEA electronic annotation

The chemical reactions and pathways resulting in the breakdown of acetylcholine, the acetic acid ester of the organic base choline.

Genes annotated directly (2):
- BCHE (butyrylcholinesterase): involved in, IBA; IEA
- ACHE (acetylcholinesterase): involved in, IBA; IEA

Identifier: GO:0006581
Synonyms: acetylcholine breakdown; acetylcholine catabolism; acetylcholine degradation
Parent terms: is a acetylcholine metabolic process; is a catabolic process
